Phenotype: ionic stress resistance: decreased (bis(3-aminopropyl)amine)
Species: Saccharomyces cerevisiae S288C
Database: Saccharomyces Genome Database phenotype annotations
Parent terms: is a ionic stress resistance: decreased

Genes whose perturbation gives this phenotype (1):
- PGM2 (phosphoglucomutase PGM2): null, classical genetics, YPGal (2%) PMID:15164360
